Organism: Homo sapiens
Source: miEAA, miRTarBase mature

microRNAs (43):
hsa-miR-1-3p hsa-miR-1271-3p hsa-miR-1304-3p hsa-miR-1307-3p hsa-miR-1343-5p hsa-miR-155-5p hsa-miR-185-5p hsa-miR-1914-5p hsa-miR-3150a-3p hsa-miR-3150b-3p hsa-miR-3175 hsa-miR-423-3p hsa-miR-4284 hsa-miR-4306 hsa-miR-4638-5p hsa-miR-4644 hsa-miR-4772-3p hsa-miR-4784 hsa-miR-491-5p hsa-miR-541-3p hsa-miR-550a-3-5p hsa-miR-550a-5p hsa-miR-550b-2-5p hsa-miR-583 hsa-miR-649
hsa-miR-654-5p hsa-miR-6731-5p hsa-miR-6741-3p hsa-miR-6758-5p hsa-miR-6763-5p hsa-miR-6769a-5p hsa-miR-6769b-5p hsa-miR-6778-3p hsa-miR-6791-3p hsa-miR-6825-5p hsa-miR-6829-3p hsa-miR-6836-3p hsa-miR-6856-5p hsa-miR-6889-3p hsa-miR-6890-3p hsa-miR-8085 hsa-miR-92a-2-5p hsa-miR-939-5p

microRNA set: ZNF561
